Organism: Mus musculus
Source: Enrichr library MGI Mammalian Phenotype 2017
Set type: genes associated with a phenotype

Genes (13):
Traf3, Sppl2a, Pik3cd, Lepr, Ppp3cb, Prkcb, Rac2, Dck, Sell, Rorc, Slfn2, Dock2, Rel

Gene list: MP:0020001 decreased response to antigen
